Organism: Homo sapiens
Source: miEAA, NPInter mature

microRNAs (98):
hsa-miR-101-3p, hsa-miR-103b, hsa-miR-105-3p, hsa-miR-106a-3p, hsa-miR-106b-3p, hsa-miR-1200, hsa-miR-1256, hsa-miR-1279, hsa-miR-1284, hsa-miR-130a-3p, hsa-miR-130b-3p, hsa-miR-135a-5p, hsa-miR-135b-3p, hsa-miR-142-3p, hsa-miR-144-3p, hsa-miR-145-3p, hsa-miR-148a-3p, hsa-miR-148b-3p, hsa-miR-152-3p, hsa-miR-17-3p, hsa-miR-181a-3p, hsa-miR-181b-5p, hsa-miR-181c-3p, hsa-miR-181d-5p, hsa-miR-19a-3p,
hsa-miR-19b-1-5p, hsa-miR-202-3p, hsa-miR-203a-3p, hsa-miR-20a-3p, hsa-miR-20b-3p, hsa-miR-21-3p, hsa-miR-212-3p, hsa-miR-216a-3p, hsa-miR-26a-1-3p, hsa-miR-26a-2-3p, hsa-miR-26b-3p, hsa-miR-301a-3p, hsa-miR-301b-3p, hsa-miR-302a-3p, hsa-miR-302b-3p, hsa-miR-302c-3p, hsa-miR-302d-3p, hsa-miR-302e, hsa-miR-30c-1-3p, hsa-miR-3145-3p, hsa-miR-3163, hsa-miR-3184-5p, hsa-miR-337-3p, hsa-miR-340-3p, hsa-miR-3666,
hsa-miR-369-3p, hsa-miR-370-3p, hsa-miR-372-3p, hsa-miR-373-3p, hsa-miR-374b-3p, hsa-miR-376c-3p, hsa-miR-384, hsa-miR-410-3p, hsa-miR-423-3p, hsa-miR-425-3p, hsa-miR-4262, hsa-miR-4269, hsa-miR-4295, hsa-miR-4307, hsa-miR-4324, hsa-miR-449b-3p, hsa-miR-454-3p, hsa-miR-494-3p, hsa-miR-495-3p, hsa-miR-518a-3p, hsa-miR-5195-3p, hsa-miR-519a-3p, hsa-miR-519b-3p, hsa-miR-519c-3p, hsa-miR-519d-3p,
hsa-miR-520a-3p, hsa-miR-520b-3p, hsa-miR-520c-3p, hsa-miR-520d-3p, hsa-miR-520e-3p, hsa-miR-520g-3p, hsa-miR-520h, hsa-miR-526b-3p, hsa-miR-527, hsa-miR-544b, hsa-miR-548c-3p, hsa-miR-548t-5p, hsa-miR-551b-3p, hsa-miR-556-3p, hsa-miR-5590-3p, hsa-miR-570-3p, hsa-miR-590-3p, hsa-miR-642a-5p, hsa-miR-664a-3p, hsa-miR-665, hsa-miR-7-1-3p, hsa-miR-9-3p, hsa-miR-93-3p

microRNA set: TGFBR2
